# PD183575

Organism: Homo sapiens
Source: Probes & Drugs

Targets (16):
- GABRA1 (gamma-aminobutyric acid type A receptor subunit alpha1): biochemical pActivity 5.07
- GABRA2 (gamma-aminobutyric acid type A receptor subunit alpha2): biochemical pActivity 5.07
- GABRA3 (gamma-aminobutyric acid type A receptor subunit alpha3): biochemical pActivity 5.07
- GABRA4 (gamma-aminobutyric acid type A receptor subunit alpha4): biochemical pActivity 5.07
- GABRA5 (gamma-aminobutyric acid type A receptor subunit alpha5): biochemical pActivity 5.07
- GABRA6 (gamma-aminobutyric acid type A receptor subunit alpha6): biochemical pActivity 5.07
- GABRB1 (gamma-aminobutyric acid type A receptor subunit beta1): biochemical pActivity 5.07
- GABRB2 (gamma-aminobutyric acid type A receptor subunit beta2): biochemical pActivity 5.07
- GABRB3 (gamma-aminobutyric acid type A receptor subunit beta3): biochemical pActivity 5.07
- GABRD (gamma-aminobutyric acid type A receptor subunit delta): biochemical pActivity 5.07
- GABRE (gamma-aminobutyric acid type A receptor subunit epsilon): biochemical pActivity 5.07
- GABRG1 (gamma-aminobutyric acid type A receptor subunit gamma1): biochemical pActivity 5.07
- GABRG2 (gamma-aminobutyric acid type A receptor subunit gamma2): biochemical pActivity 5.07
- GABRG3 (gamma-aminobutyric acid type A receptor subunit gamma3): biochemical pActivity 5.07
- GABRP (gamma-aminobutyric acid type A receptor subunit pi): biochemical pActivity 5.07
- GABRQ (gamma-aminobutyric acid type A receptor subunit theta): biochemical pActivity 5.07
